Organism: Homo sapiens
Source: Enrichr library Rummagene kinases
Set type: gene sets mined from supplementary tables of open-access papers
Resource: https://rummagene.com/

Genes (70):
ACVR2A, ADAM33, AGFG2, ANK3, AVPR1A, BCL2L1, CD302, CD38, CRISPLD2, CYP7B1, DAB1, DUSP1, DYNC1I1, EEF1A2, ELMO1, ENPP5, EPHB3, EPHX2, EZR, F3, FAM111A, FMO1, FZD3, GABRA5, GLYCTK,
GNG11, HNRNPA2B1, HNRNPA3, IGF1, IGF2BP3, IGSF10, IL17RC, IL6, ITGA3, KAZALD1, KCNAB1, KIT, LEP, LRFN4, LRRC4C, MAF, MBNL2, MMP17, MTUS1, N4BP2, OLFM2, PCDH9, PDE3A, PFKL, PLXDC2,
PSPH, RC3H1, RUNX1T1, SCN3A, SDK1, SFRP2, SLC16A12, SLC35A3, SNRPE, SPOCD1, TCF4, TERF1, TGFBR1, TNFRSF10A, TNFRSF10B, TNFRSF10C, TNFRSF10D, TSPO, TTC14, ZRANB2

Gene list: PMC6308911-mmc1.xlsx-ChEA IR IGH NGH-Unnamed 25 INSR
Study: PMC6308911
